Organism: Homo sapiens
Source: ChEA3 tissue library, all tissues
Content: genes co-expressed with the factor in samples of this tissue

Co-expressed genes (300):
DLX1, DLX5, ASCL1, SP9, UBBP1, TUBB4BP7, MLLT11, ATAT1, ATP5F1BP1, NRXN3, SLC32A1, SCDP1, CRMP1, MACROH2A2, YWHAQ, GAPDHP65, TUBB3, JPT1, FXYD6, FEZ1, USP11, COX5BP1, FAM110B, TUBB2BP1, ACTL6B,
FNBP1L, GAD1, DLX6, PAFAH1B3, FOXC1, RTN1, TUBB2A, DPYSL5, RP11-759L5.2, TUBB2B, LHX6, NUDT11, MAGED4B, ZNF703, MAGED1, PCDHB2, TERF2IP, NREP, KLHL7, GSX1, REEP1, MRFAP1L1, INA, PJA1, TUBA1A,
RTN3, GSTA4, VSTM2A, PFN2, RP11-17M15.2, PPP2R1A, AC255093.2, ST8SIA5, MAGEL2, GNG2, BLCAP, EPHA5, SOX11, DYNC1I2, ZNF300, BTF3L4, UBQLN2, ATXN7L3B, ACTR1A, NOL4, MAPK10, NAP1L3, CHTOP, C18orf32, GAPDHP63,
MARCHF6, SMARCE1, RP11-350O14.18, BMP3, TRO, GAD2, HSDL1, CKB, ZNF503, WASF1, SOX6, RPS8P3, DDX5, NT5C3B, PNMA1, TPGS2, NKX2-1, TMEM198, BMERB1, TAGLN3, VPS72, MAP2, SETBP1, RP11-208G20.2, RBFOX2,
TCAF1P1, RP11-539G18.1, PDZRN4, TCF4, LHFPL3, AKAP7, RCN2, SLC16A14, CTB-50E14.5, RP11-15K19.2, STRAP, RUSC2, ARX, KLHL13, DCTN3, DBN1, EID1, PPP2CA, CBX5, GDAP1L1, NOL4L, SSBP2, RAB1A, CELF3, SOX4,
PODXL2, NPAS1, KIFBP, PDE1A, HOXD13, TRPC4AP, MBIP, KRT8P5, CDK5, FAM241B, KLC1, CTNNA2, CH17-472G23.1, GDAP1, EIF4A1P10, ZKSCAN7, TRIM36, MACIR, NOS1AP, DNAJC18, IP6K2, BRINP2, DPRXP1, PTP4A1, RP11-613M10.8,
CADM1, SMARCB1, CEP170, RP11-109P14.8, RAB2A, EIF4G2, AASDHPPT, PSPHP1, NGRN, ARMH4, AKIRIN2, TBCB, ARL2BP, HSF2, ATP6V0A1, MARCHF5, MAGED4, ATP6V0E2, SNX19P2, ZNF821, ST8SIA2, LY6H, MOAP1, PPP1R10, TSG101,
CD200, ITFG1, PCSK1N, ZC4H2, BRD3OS, VBP1, PCDHB15, HMX1, RP3-406A7.1, ZBTB17, DTD1, TMEM35A, WSB1, RBBP4P1, NSG1, STMN1, PIK3R3, PAK5, NLGN3, WDR47, PGAP1, ACTG1, PID1, POU3F3, RP11-599B13.6,
DLL1, CEP170P1, RAI2, ST7, MKRN3, RP5-837J1.1, BRD3, FAUP2, RP11-835E18.4, RP11-746M1.2, ARL4D, RUFY3, ZNF536, HSPA13, TPST1, ZBTB33, SGTA, HMGN1, SERINC1, KCTD13, PLS3, PCBP4, TUBB, DHPS, CDH2,
RP11-343B5.1, BEX1, CCNJ, H3-3B, NCBP2, CACFD1, KLF7, JAKMIP2, MPP2, LOXL3, HMGN2, RAF1, CXADR, GAPDHP51, ATL1, PCDHA8, NECAP1, SMG8, GSX2, ATCAY, CPT1C, RTL8A, SNTG1, HSD11B1L, RUFY2,
SLITRK1, CRB1, TSC22D1, CLASP2, MAST1, ROBO1, REEP2, PCDHA6, REM2, AC073072.1, ZNF708, DPYSL4, RPSAP25, USP30, RP4-803A2.1, SVBP, KDM5B, VEZT, HECTD2, FAM217B, ANKRD46, RAB8B, ELAVL4, HNRNPK, TRIM46,
FBXO21, MAPK8, RO60, ARC, ADGRB3, SIAH1, KLHL9, FOXG1, MEAF6, YTHDF2, SLC25A22, SEPTIN14P12, TBX1, AC007906.1, NYAP2, CCDC106, SPIN1, SMUG1, RND3, RSPRY1, OAZ2, LANCL2, SYBU, GALNT14, PNMA8A

Transcription factor: DLX2 (distal-less homeobox 2)
